nhr-47 (Nuclear hormone receptor family member nhr-47) (part 2 of 2)
Caenorhabditis elegans, GTRD 18.06

Method: at least one ChIP-seq meta-cluster of the factor in the promoter, -1000 to +100 bp from the transcription start site

Bound genes, continued:
ldp-1, lec-1, lelo-4, lem-2, lem-3, lem-4, lep-2, let-391, let-607, let-630, let-858, lev-9, lfor-1, lfor-2, lgg-1, lgg-2, lhgd-1, lias-1, lido-7, lig-4, lim-8, lin-13, lin-14, lin-15B, lin-23,
lin-35, lin-36, lin-38, lin-45, lin-46, lin-49, lin-53, lin-54, lin-59, lin-61, lin-66, lin-7, lin-9, linc-108, linc-118, linc-153, linc-27, linc-33, linc-43, linc-44, linc-60, linc-78, linc-8, linc-81, linc-82,
linc-84, linc-91, linc-92, lir-3, lit-1, LLC1.120, lmd-2, lmd-3, lmp-1, lmtr-3, lnp-1, lpd-2, lpd-3, lpd-6, lpd-7, lpd-9, lrk-1, lron-10, lrpr-1, lsm-1, lst-5, lst-6, lsy-2, ltd-1, luc-7L3,
M01E5.t1, M01F1.4, M01F1.9, M02B7.2, M02E1.1, M02F4.12, M02F4.t1, M02F4.t2, M03C11.3, M04B2.4, M04F3.4, M106.6, M110.3, M117.11, M117.12, M163.11, M163.14, M163.19, M163.20, M28.13, M57.t1, M60.4, M60.6, M7.12, M70.5,
M88.10, maa-1, madd-3, madf-10, madf-11, madf-2, madf-8, madf-9, mafr-1, mak-2, malt-1, manf-1, mans-3, maph-9, marb-1, marc-6, mars-1, mask-1, math-33, mbf-1, mbk-1, mboa-7, mccc-1, mcd-1, mcm-2,
mcm-3AP, mcm-4, mcrs-1, mdf-2, mdh-2, mdt-1.2, mdt-18, mdt-19, mdt-22, mdt-6, mdt-9, mec-6, mecr-1, meg-3, meic-1, mekk-3, melo-2, memb-1, mes-2, mesp-1, met-1, metl-1, metl-2, metr-1, mev-1,
mex-1, mff-2, mfsd-13.1, mgrn-1, mib-1, mics-1, micu-1, micu-3, mif-3, mif-4, mig-22, mig-38, mig-5, miga-1, mir-2213, mir-2214, mir-253, mir-264, mir-353, mir-354, mir-392, mir-4936, mir-52, mir-53, mir-54,
mir-55, mir-5549, mir-5595, mir-56, mir-58.1, mir-80, mir-8186.2, mir-8196.1, mir-8201, mir-8209, mir-90, misc-1, mix-1, miz-1, mlcd-1, mma-1, mmad-1, mog-3, mog-4, mom-1, mpdu-1, mppb-1, mpz-3, mpz-5, mrck-1,
mre-11, mrg-1, mrp-2, mrpl-1, mrpl-12, mrpl-15, mrpl-17, mrpl-18, mrpl-20, mrpl-23, mrpl-28, mrpl-35, mrpl-37, mrpl-40, mrpl-44, mrpl-45, mrpl-47, mrpl-49, mrpl-9, mrpr-1, mrps-10, mrps-16, mrps-17, mrps-21, mrps-24,
mrps-25, mrps-28, mrps-31, mrps-35, mrps-7, mrt-2, mtcu-2, mtg-1, mtm-5, mtrf-1L, mtss-1, mut-15, mvk-1, myrf-1, mys-1, nap-1, nars-1, nas-10, nasp-2, natb-1, natc-1, nath-10, nbet-1, ndab-1, ndab-2,
ndc-80, ndk-1, ndua-1, ndua-13, ndua-2, ndua-7, ndua-8, ndub-8, nduc-2, nduf-11, nduf-2.2, nduf-6, nduf-9, ndus-8, nduv-3, ndx-6, nefr-1, nep-26, nfm-1, nfx-1, nfya-1, nfyc-1, ngat-1, nhl-2, nhl-3,
nhr-119, nhr-142, nhr-167, nhr-188, nhr-196, nhr-214, nhr-228, nhr-252, nhr-253, nhr-254, nhr-255, nhr-3, nhr-32, nhr-47, nhr-48, nhr-49, nhr-50, nhr-58, nhr-68, nhr-78, nhr-87, nhr-9, nhx-5, nifk-1, nipi-3,
nmad-1, nmat-2, nmt-1, nog-1, nol-10, nol-14, nol-56, nol-58, nola-3, nos-3, nosr-1, npp-12, npp-13, npp-14, npp-15, npp-16, npp-18, npp-19, npp-20, npp-22, npp-23, npp-25, npp-3, npp-6, npp-7,
npp-8, npr-23, nprt-1, nra-2, nrd-1, nrde-2, nrde-4, nse-4, nsf-1, nspc-17, nspe-8, nspf-1, nsph-1.2, nssp-49, nstp-10, nsun-1, nsun-5, ntl-11, ntl-2.1, nuaf-1, nucb-1, nucl-1, nud-1, nuo-1, nuo-2,
nurf-1, nxf-1, nyn-2, oga-1, orc-1, orc-5, osgn-1, ostf-4, otub-2, paa-1, pab-2, pabp-2, pafo-1, pak-2, panl-2, panl-3, paqr-1, par-2, par-5, pas-1, pas-3, pas-4, pash-1, patr-1, pbs-1,
pbs-2, pbs-3, pbs-7, pcaf-1, pch-2, pcmd-1, pcn-1, pcrg-1, pde-12, pde-4, pdhb-1, pdhk-2, pdi-2, pdi-3, pdi-6, pdp-1, pdr-1, pdtf-1, penr-1, perm-3, pfd-1, pfd-3, pfd-4, pfd-5, pfd-6,
pfs-2, pghm-1, phaf-1, phb-1, phb-2, phf-10, phf-14, phf-34, phip-1, phka-1, phm-2, pho-11, picd-1, pifk-1A, pig-1, pigb-1, pigm-1, pigx-1, piit-1, pinn-1, pir-1, pir-2, pix-1, pkhm-2, plp-1,
plp-2, plrg-1, pmlr-1, pmp-2, pms-2, pnpt-1, pola-1, pold-1, pole-1, pole-4, polh-1, popl-1, ppcd-1, ppfr-1, ppgn-1, pph-4.1, pph-5, ppk-3, ppm-1.A, ppm-1.G, ppm-1.H, ppm-2, pptr-2, pqbp-1.1, pqbp-1.2,
pqn-21, pqn-27, pqn-41, pqn-51, pqn-59, pqn-70, pqn-71, pqn-80, pqn-87, praf-3, prcc-1, prel-3, prmt-1, pro-3, prp-18, prp-19, prp-40, prp-8, prpf-4, prx-19, psf-1, ptrn-1, puf-9, pus-1, R01B10.7,
R01E6.19, R01H2.8, R01H5.2, R01H5.t1, R02D3.8, R02F11.2, R02F2.1, R03E9.7, R03G5.6, R03G8.4, R04B3.t2, R04D3.t2, R04D3.t3, R04E5.8, R04E5.9, R04F11.2, R04F11.5, R05D7.2, R05F9.14, R05G6.5, R06C1.10, R06C1.4, R06C1.8, R06F6.12, R07E4.3,
R07E4.5, R07E5.16, R07E5.7, R08D7.4, R08E3.3, R102.15, R107.5, R10D12.13, R10E11.10, R10E4.1, R11.t1, R11.t2, R11.t3, R11B5.11, R11B5.12, R11B5.t1, R12C12.13, R12C12.6, R12C12.8, R12E2.13, R12E2.18, R13A5.16, R13A5.7, R13G10.5, R144.16,
R151.1, R151.11, R151.12, R151.14, R160.11, R166.2, R186.3, R186.8, R53.11, R53.4, R53.9, rab-11.1, rab-18, rab-3, rab-5, rab-7, rabx-5, rack-1, rad-23, rad-51, rad-54.L2, rae-1, ragc-1, ran-3, ran-4,
ran-5, rars-1, rbbp-5, rbc-1, rbc-2, rbd-1, rbf-1, rbg-1, rbg-2, rbg-3, rbm-25, rbm-28, rbm-3.1, rbm-3.2, rbm-39, rbm-5, rbm-7, rbr-2, rcat-1, rcor-1, rcq-5, rde-10, rde-2, rde-3, rde-4,
rde-8, reps-1, rfc-2, rfc-4, rfgp-1, rfl-1, rfp-1, rft-2, rga-4, rga-8, rgef-1, rgr-1, rheb-1, rhy-1, rib-2, ric-19, ric-3, rict-1, riok-1, riok-2, rme-4, rme-6, rnf-1, rnf-121, rnh-2,
rnp-2, rnp-6, rnr-1, rocf-1, rom-4, rom-5, romo-1, rpa-2, rpac-19, rpb-11, rpb-12, rpb-3, rpb-7, rpb-8, rpc-1, rpl-10a, rpl-11.2, rpl-12, rpl-13, rpl-14, rpl-15, rpl-17, rpl-18, rpl-18A, rpl-19,
rpl-21, rpl-22, rpl-23, rpl-23A.2, rpl-24, rpl-27A, rpl-28, rpl-29, rpl-3, rpl-31, rpl-32, rpl-34, rpl-35, rpl-35A, rpl-36, rpl-36A, rpl-37.1, rpl-37A, rpl-38, rpl-39, rpl-4, rpl-41.2, rpl-5, rpl-6, rpl-7,
rpl-7A, rpl-8, rpl-9, rpn-11, rpn-12, rpn-2, rpn-3, rpn-5, rpn-9, rpoa-1, rpoa-12, rpr-1, rps-10, rps-11, rps-12, rps-13, rps-14, rps-15, rps-15A, rps-17, rps-18, rps-19, rps-20, rps-21, rps-23,
rps-24, rps-25, rps-26, rps-27, rps-27A, rps-28, rps-29, rps-3, rps-3A, rps-4, rps-5, rps-6, rps-7, rps-8, rps-9, rpsa-1, rpt-1, rpt-2, rpt-3, rpt-4, rrf-2, rrsr-1, rsa-2, rsd-3, rsl-24D1,
rsp-1, rsp-2, rsp-3, rsp-5, rsp-6, rsp-7, rsp-8, rsr-1, rsu-1, rtcb-1, rte-1, rtfo-1, rtw-6, rund-1, ruvb-1, ruvb-2, sac-2, san-1, sar-1, sars-2, sas-4, sas-5, sas-6, sax-1, sax-2,
scc-1, scc-2, sco-1, scpl-3, scpr-1, scyl-1, sdc-1, sdc-2, sdha-1, sds-22, sdz-1, sdz-35, sec-12, sec-15, sec-16A.2, sec-24.1, sec-3, sec-5, sec-61.A, sec-61.B, sec-61.G, seip-1, sel-10, sel-9, sep-1,
serp-1.1, set-16, set-2, set-21, set-26, set-4, sftb-1, sftb-6, sfxn-1.2, sgt-1, shc-1, simr-1, sin-3, sip-1, sir-2.1, sir-2.2, ska-1, ska-3, skih-2, slc-25A42, slc-30A9, slc-36.1, slc-36.4, sld-2, slmp-1,
slr-2, slrp-1, sls-2.1, sls-2.14, sls-2.15, sls-2.18, sls-2.2, sls-2.4, sls-2.7, sls-2.8, sls-2.9, sluh-7, sly-1, sma-2, smap-1, smc-3, smc-4, smc-5, smg-8, smgl-2, smo-1, smr-1, smrd-1, sms-2, sms-3,
smu-1, smu-2, smy-2, smy-3, sna-2, sna-3, snf-6, snpc-3.4, snpc-4, snpn-1, snr-1, snr-3, snr-4, snr-6, snrp-3, snrp-40.1, snt-2, snu-13, snu-66, snx-13, sod-1, sod-2, sop-2, sop-3, sor-3,
sorf-1, spas-1, spat-2, spat-3, spcs-2, spcs-3, spd-1, spd-5, spds-1, spe-39, spe-48, spg-7, spgt-1, spig-12, spig-16, spig-18, spin-4, spk-1, spn-4, spot-1, spr-2, spt-16, spt-5, sqd-1, sqv-3,
sqv-4, srd-10, srd-4, srdf-3, sre-1, sre-23, srh-16, srh-170, srh-2, srh-267, srh-269, srh-68, srh-89, sri-33, sri-5, srpa-68, srpr-1.2, srpr-2.2, srr-10, srsx-18, sru-7, srv-15, srw-145, srx-125, srz-10,
srz-97, ssb-1, ssup-72, sti-1, stip-1, sto-4, str-12, strl-1, strm-1, suca-1, sucl-1, suco-1, sup-28, sup-35, sup-46, sup-5, sup-6, sup-7, sup-9, supr-1, sur-2, sut-2, swp-1, sws-1, swsn-1,
swsn-3, swsn-6, swsn-7, swt-4, syd-2, syf-2, syf-3, sym-3, sym-4, symk-1, syx-5, szy-20, T01B4.7, T01B4.t1, T01B6.8, T01B6.9, T01C3.2, T01C8.2, T01H3.3, T02E1.2, T03E6.13, T03E6.t1, T03F7.14, T03F7.8, T03G6.t1,
T04A8.17, T04A8.8, T04C10.7, T04C10.8, T04C10.9, T04C12.18, T04C12.24, T04C12.27, T04C12.29, T04D3.t4, T04G9.6, T05B9.1, T06C12.16, T06D8.11, T06D8.17, T06D8.9, T06E8.4, T06G6.13, T06G6.15, T06H11.17, T06H11.18, T06H11.t2, T07A9.12, T07A9.15, T07D3.12,
T07E3.4, T07F10.3, T07H6.t2, T08B2.13, T08B2.t1, T08B6.64, T08G5.11, T09A5.15, T09F3.4, T10B10.11, T10B10.14, T10B10.4, T10B10.t1, T10B10.t2, T10B5.13, T10B5.3, T10B5.4, T10B9.11, T10B9.12, T10E9.2, T10E9.8, T11F1.10, T12A7.2, T12G3.11, T13C5.6,
T13F2.6, T13H2.9, T14B4.3, T14F9.13, T14F9.2, T14F9.t1, T14G11.1, T14G8.3, T15B12.t1, T15B7.15, T18D3.t1, T19A6.1, T19B4.8, T19B4.9, T19C4.11, T19C4.16, T19E7.26, T20B12.12, T20D4.13, T20F10.2, T20F7.1, T20G5.16, T21B4.18, T21B4.19, T21B4.t1,
T22A3.11, T22A3.t1, T22C1.1, T22C1.12, T23F1.8, T23F1.9, T23F1.t1, T23F1.t2, T23F11.10, T23F11.9, T23F6.3, T23G11.11, T23G11.12, T23H2.3, T24B8.12, T24B8.22, T24B8.7, T24D1.6, T24H10.1, T24H7.6, T25C12.7, T25C12.8, T25E4.1, T25E4.3, T25E4.t1,
T26A5.10, T26A8.6, T26C11.10, T26C11.4, T26C11.9, T26C11.t1, T26E3.4, T26G10.1, T27A1.1, T27A3.12, T27A3.9, T27A8.8, T27D1.4, T27E9.2, T28B11.1, T28B11.14, T28B11.17, T28B11.18, T28B4.14, T28B4.t1, T28B8.1, T28D6.10, T28D6.13, T28D6.15, T28D6.5,
T28D9.1, T28D9.11, T28D9.13, T28F2.2, T28F4.1, tads-1, taf-10, taf-11.3, taf-12, taf-4, taf-6.2, taf-7.2, taf-8, tag-123, tag-124, tag-266, tag-267, tag-280, tag-281, tag-322, tag-325, tag-340, tag-342, tag-353, tag-65,
tag-72, tasp-1, tatn-1, tba-2, tbb-1, tbc-1, tbc-14, tbcb-1, tbck-1, tbg-1, tcer-1, tdo-2, tent-5, tftc-1, tgn-38, thoc-5, thoc-7, thum-1, tiar-1, tif-1A, tim-1, timm-17B.1, timm-23, tin-9.1, tin-9.2,
tipn-1, tmbi-4, tmed-10, tmem-107, tofu-1, tom-1, tomm-20, tomm-7, top-2, tos-1, tost-1, tpp-2, trap-1, trap-2, trap-3, tre-1, trm-1, trm-2A, trpp-10, trpp-9, trr-1, try-3, try-5, tsn-1, tsp-12,
tsp-21, tsr-2, ttb-1, ttc-37, ttc-4, ttc-7, ttll-4, tts-1, ttx-7, tufm-2, twf-2, twk-5, txdc-9, tyr-3, uba-5, ubc-12, ubc-18, ubc-25, ubc-6, ubc-7, ubc-9, ubh-4, ubl-5, ubq-2, ubql-1,
ubr-4, ubr-5, ubxn-1, ubxn-2, ubxn-3, ubxn-6, ucr-1, ucr-2.1, ucr-2.2, uev-1, ufd-2, ufd-3, ufm-1, uggt-1, ugtp-1, umps-1, unc-11, unc-112, unc-115, unc-16, unc-23, unc-26, unc-33, unc-37, unc-40,
unc-45, unc-50, unc-59, unc-61, unc-69, unc-76, unc-85, uncp-18, uri-1, urm-1, use-1, usip-1, usp-14, usp-3, usp-39, usp-4, usp-48, usp28, vab-10, vars-1, vbh-1, VC5.2, vdac-1, VF15C11L.1, VF15C11L.2,
VF23B12L.1, vha-1, vha-12, vha-13, vha-16, vha-8, vhp-1, vig-1, vnut-1, vpr-1, vps-24, vps-25, vps-28, vps-32.1, vps-33.1, vps-33.2, vps-36, vps-37, vps-39, vps-4, vps-45, vps-51, vps-60, vps-72, W01A11.7,
W01C9.6, W01D2.3, W01D2.7, W01D2.9, W01G7.4, W02B3.3, W02D3.4, W02H5.11, W02H5.17, W02H5.2, W03B1.9, W03C9.11, W03C9.5, W03C9.9, W03C9.t1, W03F8.4, W03F9.1, W03G11.t1, W03H9.2, W04A8.1, W04A8.2, W04A8.6, W04B5.3, W04B5.5, W04C9.2,
W04C9.4, W04C9.6, W04D2.14, W04D2.4, W04D2.7, W05B2.8, W05B5.1, W05H9.3, W06B11.7, W06B11.9, W06D4.3, W06H8.16, W06H8.5, W07E6.5, W08E12.7, W08G11.6, W09B6.4, W09C5.1, W09C5.12, W09C5.9, W09D6.10, W09D6.t1, W09D6.t2, W09G10.t1, W09G10.t2,
W09G10.t3, wapl-1, WBGene00010429, WBGene00016041, WBGene00021803, WBGene00195249, wbp-4, wdr-46, wdr-5.3, wdr-60, wee-1.3, wht-3, wip-1, wrb-1, wrm-1, wrt-3, wshc-2, wshc-4, wts-1, wve-1, xbp-1, xbx-3, xnd-1, xpa-1, xpo-2,
xpo-7, Y104H12A.t1, Y105C5B.19, Y105E8A.20, Y106G6E.7, Y106G6H.16, Y110A7A.24, Y111B2A.25, Y116A8C.9, Y116F11A.8, Y116F11A.9, Y116F11A.t1, Y119C1A.1, Y119D3B.12, Y17G7B.18, Y17G7B.25, Y17G9B.5, Y18D10A.3, Y18D10A.4, Y23H5B.10, Y23H5B.7, Y24D9A.10, Y24D9A.9, Y24F12A.1, Y25C1A.8,
Y26E6A.2, Y32B12B.2, Y32B12B.4, Y32G9A.13, Y32G9A.2, Y34B4A.15, Y34B4A.7, Y34D9A.3, Y34D9A.8, Y37A1B.330, Y37A1B.331, Y37A1B.332, Y37A1B.334, Y37A1B.336, Y37A1B.337, Y37A1B.t1, Y37B11A.3, Y37E11AL.3, Y37E11AM.2, Y37E11C.3, Y37E3.20, Y37E3.21, Y37E3.22, Y37E3.27, Y37E3.29,
Y38A10A.10, Y38A10A.8, Y38C1AA.1, Y38C1BA.1, Y38E10A.22, Y38E10A.24, Y38E10A.t1, Y38F2AR.14, Y38F2AR.16, Y38H8A.10, Y39A1A.2, Y39A1A.21, Y39A1A.22, Y39A1A.28, Y39A1A.29, Y39A1A.t1, Y39B6A.13, Y39B6A.3, Y39B6A.37, Y39B6A.43, Y39B6A.70, Y39B6A.74, Y39B6A.t9, Y39E4B.10, Y39E4B.6,
Y39G10AR.24, Y39G8B.2, Y40A1A.2, Y40C5A.16, Y40C5A.17, Y41C4A.11, Y41C4A.17, Y41C4A.23, Y41C4A.9, Y41D4A.4, Y41D4A.6, Y41D4B.4, Y41E3.1, Y41E3.459, Y41E3.8, Y43B11AR.7, Y43F4A.5, Y43F4A.6, Y43F4A.t2, Y43F8B.2, Y43F8C.22, Y43F8C.t6, Y45F10D.7, Y45G12B.2, Y46E12BL.2,
Y46E12BL.9, Y46G5A.18, Y47D3A.1, Y47D3A.14, Y47G6A.14, Y47G6A.3, Y47H9C.14, Y47H9C.8, Y48A6B.3, Y48A6C.4, Y48B6A.21, Y48C3A.20, Y48C3A.25, Y48G8AL.17, Y48G8AL.18, Y48G8AL.19, Y49A10A.2, Y49E10.16, Y49E10.34, Y49F6B.2, Y49F6B.8, Y4C6B.3, Y4C6B.98, Y4C6B.t1, Y50D4A.4,
Y51H4A.939, Y51H7BR.9, Y51H7BR.t1, Y51H7C.7, Y52B11A.10, Y53C12B.1, Y53F4B.11, Y53F4B.47, Y53F4B.48, Y53F4B.9, Y53G8AM.8, Y54E10A.10, Y54E10A.6, Y54E10BR.2, Y54G11A.17, Y54G11A.2, Y54G2A.26, Y54G2A.58, Y54G2A.68, Y54G2A.69, Y54G9A.17, Y55B1AR.2, Y55F3AM.13, Y55F3AM.9, Y55F3AR.2,
Y55F3BR.1, Y55F3BR.15, Y55F3BR.16, Y55F3BR.17, Y55F3BR.19, Y55F3BR.6, Y55F3BR.9, Y55F3BR.t1, Y56A3A.33, Y57A10A.38, Y57E12AL.1, Y57E12AL.6, Y57G11C.3, Y59A8B.12, Y59A8B.37, Y59A8B.8, Y59E1B.5, Y59E1B.t2, Y59E9AL.36, Y61A9LA.10, Y61A9LA.3, Y62E10A.20, Y62F5A.12, Y65A5A.t2, Y65A5A.t3,
Y65B4A.8, Y66D12A.10, Y66D12A.7, Y67A10A.14, Y67D2.2, Y67D8A.6, Y67D8A.7, Y67D8C.16, Y67H2A.2, Y69A2AR.18, Y69A2AR.39, Y69A2AR.41, Y69A2AR.t2, Y69H2.17, Y71A12B.30, Y71A12B.31, Y71D11A.7, Y71F9AL.19, Y71F9AL.21, Y71F9AL.9, Y71F9AM.7, Y71G12A.4, Y71G12B.30, Y71G12B.35, Y71H2AM.20,
Y71H2AM.3, Y71H2AM.6, Y71H2B.8, Y71H9A.9, Y73B6BL.29, Y73E7A.1, Y73F8A.5, Y75B12B.16, Y75B8A.18, Y75B8A.19, Y75B8A.23, Y75B8A.31, Y75B8A.49, Y77E11A.7, Y7A9D.62, Y7A9D.63, Y7A9D.65, Y7A9D.66, Y7A9D.t2, Y7A9D.t3, Y81G3A.1, Y82E9BR.27, Y82E9BR.3, Y82E9BR.30, Y82E9BR.t1,
Y87G2A.1, Y87G2A.16, Y87G2A.18, Y92H12A.8, Y92H12A.t1, Y94H6A.3, Y97E10AL.4, Y97E10AR.1, Y97E10C.1, yju-2, ZC13.1, ZC190.14, ZC21.10, ZC239.6, ZC328.5, ZC412.12, ZC412.5, ZC412.t1, ZC434.4, ZC443.3, ZC443.8, ZC449.10, ZC449.t1, ZC477.3, ZC506.1,
ZC8.6, zfp-1, zfp-3, zhit-1, zip-11, zip-2, zip-4, zipt-11, zipt-9, ZK1010.10, ZK1037.12, ZK1127.5, ZK1127.6, ZK1290.22, ZK1290.5, ZK1321.4, ZK154.4, ZK154.5, ZK154.t5, ZK20.8, ZK20.9, ZK265.10, ZK265.11, ZK287.12, ZK418.10,
ZK418.2, ZK418.5, ZK484.10, ZK484.6, ZK484.9, ZK507.t1, ZK524.4, ZK546.18, ZK563.8, ZK563.t1, ZK593.13, ZK593.14, ZK637.14, ZK637.6, ZK643.2, ZK643.5, ZK643.9, ZK678.11, ZK678.t1, ZK688.5, ZK792.10, ZK795.2, ZK795.3, ZK816.3, ZK816.8,
ZK816.9, ZK822.t1, ZK829.13, ZK829.7, ZK858.6, ZK899.10, ZK899.9, ZK899.t1, ZK970.11, ZK973.1, ZK973.11, ZK973.8, ZK994.7, ZK994.t2, znf-706, zoo-1, ztf-3, ztf-7, zwl-1, zyg-8
